DG(22:0/0:0/20:5n3)
Homo sapiens, Harmonizome dataset HMDB Metabolites of Enzymes

Link: http://www.hmdb.ca/metabolites/HMDB56108
Set type: metabolite
Association: protein-metabolite associations by manual literature curation
Measurement: association by literature curation

Genes (108):
- DGKB (diacylglycerol kinase beta)
- TRPC6 (transient receptor potential cation channel subfamily C member 6)
- PNLIPRP3 (pancreatic lipase related protein 3)
- AKAP13 (A-kinase anchoring protein 13)
- SGMS1 (sphingomyelin synthase 1)
- AWAT1 (acyl-CoA wax alcohol acyltransferase 1)
- ARHGEF28 (Rho guanine nucleotide exchange factor 28)
- PLPP2 (phospholipid phosphatase 2)
- TRPC7 (transient receptor potential cation channel subfamily C member 7)
- CDIPT (CDP-diacylglycerol--inositol 3-phosphatidyltransferase)
- PNLIPRP1 (pancreatic lipase related protein 1)
- TRPC3 (transient receptor potential cation channel subfamily C member 3)
- PRKCE (protein kinase C epsilon)
- CHPT1 (choline phosphotransferase 1)
- ARHGEF2 (Rho/Rac guanine nucleotide exchange factor 2)
- PLEKHM1 (pleckstrin homology and RUN domain containing M1)
- PNPLA3 (patatin like domain 3, 1-acylglycerol-3-phosphate O-acyltransferase)
- DGKG (diacylglycerol kinase gamma)
- MOGAT2 (monoacylglycerol O-acyltransferase 2)
- PLCB4 (phospholipase C beta 4)
- ARAF (A-Raf proto-oncogene, serine/threonine kinase)
- PLCD4 (phospholipase C delta 4)
- PLCH1 (phospholipase C eta 1)
- ARHGAP45 (Rho GTPase activating protein 45)
- PNLIP (pancreatic lipase)
- PNPLA2 (patatin like domain 2, triacylglycerol lipase)
- UNC13A (unc-13 homolog A)
- BRAF (B-Raf proto-oncogene, serine/threonine kinase)
- LIPG (lipase G, endothelial type)
- DGAT1 (diacylglycerol O-acyltransferase 1)
- RAF1 (Raf-1 proto-oncogene, serine/threonine kinase)
- PLCB3 (phospholipase C beta 3)
- DEF8 (differentially expressed in FDCP 8 homolog)
- CDS1 (CDP-diacylglycerol synthase 1)
- ROCK2 (Rho associated coiled-coil containing protein kinase 2)
- DGKQ (diacylglycerol kinase theta)
- PRKD1 (protein kinase D1)
- LIPC (lipase C, hepatic type)
- RASSF1 (Ras association domain family member 1)
- KSR1 (kinase suppressor of ras 1)
- PNLIPRP2 (pancreatic lipase related protein 2 (gene/pseudogene))
- UNC13C (unc-13 homolog C)
- PRKCB (protein kinase C beta)
- GAL3ST1 (galactose-3-O-sulfotransferase 1)
- PRKD2 (protein kinase D2)
- DGKD (diacylglycerol kinase delta)
- GMIP (GEM interacting protein)
- LPL (lipoprotein lipase)
- PLEKHM3 (pleckstrin homology domain containing M3)
- RAPGEF2 (Rap guanine nucleotide exchange factor 2)
- ARHGAP29 (Rho GTPase activating protein 29)
- DGKK (diacylglycerol kinase kappa)
- VAV2 (vav guanine nucleotide exchange factor 2)
- PLCH2 (phospholipase C eta 2)
- RASGRP2 (RAS guanyl releasing protein 2)
- PCYT1A (phosphate cytidylyltransferase 1A, choline)
- DGAT2 (diacylglycerol O-acyltransferase 2)
- PLCB2 (phospholipase C beta 2)
- PITPNM1 (phosphatidylinositol transfer protein membrane associated 1)
- SLC27A1 (solute carrier family 27 member 1)
- PLCG2 (phospholipase C gamma 2)
- PLCG1 (phospholipase C gamma 1)
- TNS2 (tensin 2)
- PLPP3 (phospholipid phosphatase 3)
- CIT (citron rho-interacting serine/threonine kinase)
- DGKE (diacylglycerol kinase epsilon)
- VAV3 (vav guanine nucleotide exchange factor 3)
- AWAT2 (acyl-CoA wax alcohol acyltransferase 2)
- DGKA (diacylglycerol kinase alpha)
- MOGAT1 (monoacylglycerol O-acyltransferase 1)
- CEL (carboxyl ester lipase)
- PLCD3 (phospholipase C delta 3)
- DGKI (diacylglycerol kinase iota)
- PLCE1 (phospholipase C epsilon 1)
- UNC13B (unc-13 homolog B)
- PLCD1 (phospholipase C delta 1)
- PRKD3 (protein kinase D3)
- AGK (acylglycerol kinase)
- PLCZ1 (phospholipase C zeta 1)
- CDC42BPG (CDC42 binding protein kinase gamma)
- PRKCI (protein kinase C iota)
- PRKCZ (protein kinase C zeta)
- STAC3 (SH3 and cysteine rich domain 3)
- PRKCD (protein kinase C delta)
- MOGAT3 (monoacylglycerol O-acyltransferase 3)
- RASGRP1 (RAS guanyl releasing protein 1)
- CDC42BPB (CDC42 binding protein kinase beta)
- DGKH (diacylglycerol kinase eta)
- CDS2 (CDP-diacylglycerol synthase 2)
- PRKCG (protein kinase C gamma)
- PRKCA (protein kinase C alpha)
- PRKCQ (protein kinase C theta)
- PNPLA4 (patatin like domain 4, phospholipase and triacylglycerol lipase)
- PLPP1 (phospholipid phosphatase 1)
- LIPF (lipase F, gastric type)
- LIPE (lipase E, hormone sensitive type)
- ROCK1 (Rho associated coiled-coil containing protein kinase 1)
- DAGLB (diacylglycerol lipase beta)
- KSR2 (kinase suppressor of ras 2)
- DGAT2L6 (diacylglycerol O-acyltransferase 2 like 6)
- PGS1 (phosphatidylglycerophosphate synthase 1)
- SGMS2 (sphingomyelin synthase 2)
- MYO9B (myosin IXB)
- DAGLA (diacylglycerol lipase alpha)
- PRKCH (protein kinase C eta)
- PLCB1 (phospholipase C beta 1)
- RASGRP4 (RAS guanyl releasing protein 4)
- CDC42BPA (CDC42 binding protein kinase alpha)
